# UCCUUCA

Organism: Gallus gallus
Source: miEAA, miRBase Seed family mature

microRNAs (1):
- gga-miR-12278-5p
